Proximal tubule (PT) cell, Kidney
Homo sapiens, CellMarker 2.0

Cell Ontology: CL:1000839
Papers: Whole genome DNA sequencing provides an atlas of somatic mutagenesis in healthy human cells and identifies a tumor-prone cell type. Genome biology 2019 (PMID 31849330)
Tissue: Kidney
Condition: normal

Marker genes (2):
- AQP1 (aquaporin 1 (Colton blood group)): experiment (PMID 31849330)
- PDZK1 (PDZ domain containing 1): experiment (PMID 31849330)
